Disease: Frontotemporal Dementia and/or Amyotrophic Lateral Sclerosis
Species: Rattus norvegicus
Database: Rat Genome Database disease ontology annotations
Identifier: DOID:9003713
Synonyms: ALSFTD; amyotrophic lateral sclerosis and/or frontotemporal dementia; CORTICOBASAL SYNDROME; frontotemporal dementia-amyotrophic lateral sclerosis; frontotemporal dementia and/or motor neuron disease; frontotemporal dementia with motor neuron disease
Parent terms: is a amyotrophic lateral sclerosis; is a frontotemporal dementia
Child terms with annotated genes: frontotemporal dementia and/or amyotrophic lateral sclerosis 6 (1); C9orf72 frontotemporal dementia and/or amyotrophic lateral sclerosis (2); frontotemporal dementia and/or amyotrophic lateral sclerosis 2 (1); frontotemporal dementia and/or amyotrophic lateral sclerosis 3 (1); frontotemporal dementia and/or amyotrophic lateral sclerosis 4 (2); frontotemporal dementia and/or amyotrophic lateral sclerosis 7 (2); Frontotemporal Dementia and/or Amyotrophic Lateral Sclerosis-5 (1); Frontotemporal Dementia and/or Amyotrophic Lateral Sclerosis-8 (1)
Evidence codes: ISO sequence orthology

Genes annotated directly (3):
- Adam10 (ADAM metallopeptidase domain 10): ISO from ClinVar PMID:25741868
- C9orf72 (C9orf72, member of C9orf72-SMCR8 complex): ISO from ClinVar; ISO from CTD PMID:26769963
- Ttc3 (tetratricopeptide repeat domain 3): ISO from ClinVar PMID:25741868

Further genes annotated to more specific terms (9):
- Cyld (CYLD lysine 63 deubiquitinase)
- Sqstm1 (sequestosome 1)
- Kif5a (kinesin family member 5A)
- Jagn1 (jagunal vesicle mediated transporter 1)
- Ccnf (cyclin F)
- Chmp2b (charged multivesicular body protein 2B)
- Tbk1 (TANK-binding kinase 1)
- Chchd10 (coiled-coil-helix-coiled-coil-helix domain containing 10)
- Vcp (valosin-containing protein)
